Set: NCI-H460
Species: Homo sapiens
Database: Harmonizome dataset Klijn et al., Nat. Biotechnol., 2015 Cell Line Gene CNV Profiles
Set type: cell line
Association: gene-cell line associations by copy number variation of gene across cell lines
Measurement: copy number variation by microarray

High copy number (531):
SCART1, CYP2E1, SPRNP1, SYCE1, SMYD3, LINC00102, ZBED1, CD34, DRC8, PAPPA2, ATF3, MIR3686, HNRNPU, GARIN4, COX20, INTS7, LINC00977, RD3, CENPF, ABHD17AP3, NENF, LPGAT1, RPL21P28, NEK2, KIAA0040,
PACC1, TNN, DTL, ZBTB18, LOC339529, LOC440742, PPP2R5A, MIR3122, QSOX1, CCSAP, PTPN14, FAM163A, NTPCR, ZNF670-ZNF695, NR5A2, VASH2, ACTA1, CLEC20A, LHX4, COP1, TEX35, SNORA16B, MIR3121, SPHAR, FLJ23867,
RCOR3, C1orf220, MRPS14, ACBD6, RPS6KC1, ANGEL2, RAB4A, ARPC5, SLC30A1, AURKAP1, TRAF5, LHX4-AS1, ZNF496, SMYD2, APOBEC4, LINC00467, RAB3GAP2, SMG7-AS1, CACYBP, DESI2, ZNF695, CATSPERE, FAM20B, TP53BP2, LGALS8,
RGL1, SMG7, NCF2, SNORA36B, MIR664A, IVNS1ABP, LOC100506929, SCARNA3, HEATR1, MIR320B2, RPS7P5, AHCTF1, TOR3A, IARS2, CR1, WDR64, TGFB2-AS1, MIR215, MIR194-1, BPNT1, HHIPL2, TGFB2, GS1-279B7.1, SEC16B, ZNF670,
TNFSF4, ZNF281, LINC00862, KCTD3, SPMIP3, LBR, USH2A, LGALS8-AS1, RNF2, KIF14, ADSS2, RASAL2-AS1, PEAR1, RC3H1, TRMT1L, LOC730102, ABL2, CR2, ENAH, SWT1, BROX, EPRS1, AIDA, COLGALT2, FMO3,
LINC01139, KCNK2, LRRC71, LINC02897, ZNF669, MIA3, LINC01341, MIR765, MROH9, TDRD5, TRIM58, TNFSF18, RRP15, DEGS1, TSEN15, MAP3K21, CD247, SERPINC1, LOC441124, SOAT1, PRDX6, SCCPDH, TOR1AIP2, OR6F1, FAM177B,
CD55, CNST, CHML, OPN3, OR2W3, NIBAN1, SLC35F3, OR14A16, RGS2, CEP350, SNORD47, SNORD80, GAS5-AS1, ZBTB37, SNORD79, SNORD81, OR1C1, SNORD74, SNORD76, SNORD78, SNORD77, SNORD75, GAS5, SNORD44, MIR4424,
AXDND1, KMO, TOR1AIP1, ARHGEF11, DARS2, RXRG, SCYL3, LOC100505795, RASAL2, FMO6P, FASLG, LOC100506023, SUCO, FIRRM, LOC100287497, PRG4, MIR1207, KIF28P, TAF1A, NPHS2, ATP6V1G3, GPR52, DENND1B, TAF1A-AS1, CREG1,
SLC30A10, PTPRC, EXO1, LYPLAL1, KCNT2, LYPLAL1-AS1, CRB1, OR11L1, FBXO28, MIR1206, RGS1, LHX9, OR13G1, MIR199A2, ZNF124, SRP9, DNM3OS, MIR214, MIR3120, TMCO1, LOC100147773, FH, METTL18, MIR3119-1, MIR3119-2,
NTMT2, KIFAP3, RGS13, TPR, PTGS2, CFAP126, RO60, GLRX2, UCHL5, FMO9P, MIR4426, LOC440700, MIR1278, MIR1295B, MIR1295A, CDC73, POU2F1, MIR4735, C1orf105, C1orf53, ZBTB41, DISP1, LINC01142, MIR3916, OR2G3,
OR2G2, LOC100505991, CFH, PIGC, PDC, B3GALT2, LOC255654, BRINP3, SLC9C2, TFB2M, MIR181B1, MIR181A1, FMO2, CCNQP1, ATP1B1, GORAB, ALDH9A1, MIR181A1HG, S100A14, S100A13, NEK7, S100A1, LOC730159, AIM2, ANKRD45,
ODR4, CENPL, OCLM, MIR1208, CDC42BPA, PVT1, PCP4L1, MIR4671, KLHL20, ESRRG, CHTOP, ILF2, SNAPIN, CFHR3, PLA2G4A, CFHR1, CCDC181, BLZF1, ASPM, VN1R5, IFI16, CFHR5, TM4SF20, NME7, SLC19A2,
MPZ, F13B, NPR1, SDHC, FCRLA, TARBP1, CFHR2, FCRLB, COA6, INTS3, SLC27A3, SPATA46, MIR556, LOC343052, FCGR2A, C1orf226, FCGR2B, DUSP12, SH2D1B, ATF6, CCDC190, PBX1, IL6R, MIR1204, CFHR4,
RIIAD1, RGS21, RABGAP1L, CELF3, RPTN, TCHHL1, TCHH, LOC100131107, RGS4, RGS18, FCGR3A, S100A11, HSPA6, MIR1205, RPL31P11, CR1L, ATP8B2, AQP10, TDRKH, MRPL9, PIAS3, LINGO4, RORC, ACP6, NUDT17,
UBAP2L, HAX1, LINC02912, C2CD4D, LTAP1, CFAP141, LOC100132111, CRTC2, DENND4B, S100A10, MIR190B, SLC39A1, JTB, RAB13, POLR3C, CREB3L4, RPS27, TPM3, HRNR, MYC, THEM5, RNF115, SNX27, PDZK1, CD160,
CDH11, GPHRA, THEM4, MIR4257, NUP210L, NBPF11, RNVU1-7, DNM3, ADAMTSL4, FCGR2C, ENSA, EPHX1, MCL1, MIR5698, HYDIN2, LOC100505824, NBPF12, RGS5, GATAD2B, TP53, RPL29P2, EFNB3, DNAH2, KDM6B, TMEM88,
NAA38, HSPA7, FCGR3B, WRAP53, LOC284023, SCARNA21, CYB5D1, CHD3, ANKRD35, KCNAB3, TRAPPC1, ATP1B2, MPDU1, CD68, FXR2, SOX15, MYH2, POLR2A, ARNT, MYH1, SAT2, SHBG, GLOD4, SENP3, SNORA67,
SNORA48, SENP3-EIF4A1, SNORD10, EIF4A1, DBIL5P, TNFSF13, MYH4, GEMIN4, EDEM3, TNFSF12-TNFSF13, TNFSF12, ZBTB4, CHRNB1, TMEM102, CTSK, SLC35G6, MYH8, FGF11, PITPNA, TMEM220, TLCD3A, MYO1C, CNTROB, ADPRM, SCO1,
MAGOH2P, MYH3, MRM3, PITPNA-AS1, SPEM1, SPEM2, INPP5K, NLGN2, DHRSX, DNAH14, INSYN2A, STX8, MYH10, SPRN, TIMM22, VPS53, PNLIPRP3, TMEM238L, RILP, NTN1, CCDC42, MFSD6L, ATRNL1, CTC1, MYH13,
LINC00324, PRPF8, AURKB, NDEL1, CPLX1, SLC43A2, SCARF1, LOC100129917, PFAS, PIK3R5, CTSS, PCGF3, TMEM256, PDE6B, BORCS6, LOC100130876, MIR4521, WSCD1, PIK3R6, PIRT, ATP5ME, MYL5, GOLPH3L, GAS7, SPDYE4,
NXN, RCVRN, LOC728392, TMEM256-PLSCR3, LIAT1, CFAP52, SLC49A3, GUCY2D, DNAH9, TMEM107, DOCK1, PLSCR3, SORCS1, RNF222, USP43, HORMAD1, RAB11FIP2, ELAC2, CRK, RPL26, RANGRF, KRABD2, ENTPD1-AS1, SLC25A35, MIR3183,
RPL13AP5, OPALIN, MIR3157, CCNJ, ZNF518A, LETM1

Low copy number (1024):
LOC650226, VOPP1, EGFR-AS1, EGFR, DDC-AS1, DDC, COBL, LANCL2, FKBP9P1, ZPBP, GRB10, SPMIP7, POM121L12, LINC01446, SEC61G, FIGNL1, IKZF1, APOBEC3A, NPTXR, HPVC1, MIR4283-2, PSPH, SNORA15, SUMF2, LOC402269,
PHKG1, CCT6A, NIPSNAP2, CHCHD2, MRPS17, VSTM2A-OT1, VSTM2A, ZNF713, NUPR2, SEPTIN14, ZNF107, MAFF, TMEM184B, PLA2G6, PPP1R9A, FAM227A, CBX6, KCNJ4, CBX7, CSNK1E, CBY1, JOSD1, TOMM22, APOBEC3G, APOBEC3F,
APOBEC3D, APOBEC3C, PON1, KDELR3, LOC641746, LOC400927, DMC1, DDX17, YWHAEP1, ZNF680, DNAL4, LINC01005, ZNF727, ZNF679, ZNF735, ZNF736, LOC100653233, APOBEC3H, DKFZp434L192, LOC100287294, LOC401357, LOC100130849, MICALL1, ZNF716, EIF3L,
MIR659, H1-0, ANKRD54, GALR3, MIR658, GCAT, PICK1, SLC16A8, BAIAP2L2, LOC100289196, MIR3147, C22orf23, POLR2F, MIR4534, SOX10, ZNF733P, LOC100287704, SUN2, AMY1A, GTPBP1, AMY2A, TUSC7, LOC100506447, LOC100287834, RAB28,
AMY1C, AMY1B, LINC00901, OR5P2, APOBEC3B, PON3, FFAR3, FAM86DP, LOC100509490, FLJ38379, MIR4447, RAD9A, CLCF1, POLD4, TBC1D10C, PPP1CA, LOC100130987, CARNS1, SART1, MYEOV, RPS6KB2, PTPRCAP, TSGA10IP, CORO1B, PXYLP1,
EIF1AD, BANF1, CST6, KLC2, YIF1A, TMEM151A, RAB1B, CNIH2, LINC00881, CATSPER1, SLC7A14, CASC8, LINC00880, MUC20, CD248, MIR3164, RIN1, EPHB3, MIR570, MIR570HG, TPCN2, SDHAP2, KLHL38, BRMS1, LOC100505920,
SPSB4, LRRC31, B3GNT1, SEC62, DRAP1, SAMD7, LOC100128164, GPR160, GPR152, PACS1, CCND1, LTO1, C11orf68, CLDN11, TRIB1, ANKRD13D, SSH3, GRK2, LRRIQ4, TMEM134, CABP4, LRRC15, MUC4, LOC100287290, ZHX2,
POU5F1B, CDK2AP2, KCNAB1-AS2, PITPNM1, LRRC34, MYNN, TERC, ACTRT3, CABP2, MRAS, BDH1, TRH, SNORD66, EIF4G1, ZBTB38, MIR3137, KDM2A, AIP, FAM131A, ESYT3, GAL3ST3, ABCF3, AP2M1, EIF2B5, LOC100129516,
CLCN2, THPO, POLR2H, XXYLT1, PSMD2, CHRD, DVL3, CCAT1, SLC29A2, IGHMBP2, DPP3, KCNAB1, GSTP1, ECE2, CAMK2N2, DENND3, BBS1, LINC00887, CCNL1, BPESC1, MRPL11, NPAS4, PELI3, RHOD, SYT12,
AMOTL2, C11orf86, RARRES1, KCNAB1-AS1, VWA5B2, ALG3, MIR1224, CPN2, PC, LOC100505504, LOC646730, TNIK, MTSS1, DNAJB8, MRPL21, TBX10, DNAJB8-AS1, MRGPRD, NUDT8, DOC2GP, NDUFV1, LOC100507391, MIR922, FGF19, SKIL,
SF3B2, P2RY6, LOC220729, SLCO2A1, LOC647323, PRR23A, FOXL2NB, FOXL2, FGF4, TMEM44, ANXA13, ACY3, MIR3163, TM4SF4, ACTN3, ZDHHC24, RBM14, SHANK2, LOC100505902, PISRT1, NME9, RBM4, APOD, CHRDL2, RBM14-RBM4,
RBM4B, SPTBN2, DPPA2P3, PRKCI, TMEM44-AS1, SEMA5B, MIR139, ECT2, LRP5, PRR23B, PRR23C, CTSF, PHC3, LOC100287837, ARHGEF17, P2RY2, KLHL6, RCE1, LRFN4, CCS, ALDH3B2, MRGPRF, AHNAK, ZDHHC19, MIR548K,
PPFIA1, CFL1, NCEH1, FADD, CCDC87, HES1, C11orf24, LSG1, CPT1A, ADCY5, SSR3, CTSW, CCDC85B, FOSL1, FIBP, PDE2A, FGF3, PIGZ, TOP6BL, MIR4696, TIPARP-AS1, FAM43A, ALG1L2, MUS81, SLC51A,
GATA2, NRM, MDC1, PPP1R18, C3orf36, EFEMP2, MIR569, ARVP6125, NCBP2AS2, LRATD2, PLXND1, B3GAT3, ROM1, MTA2, EML3, LINC02584, TUT1, RPL22L1, EEF1G, CTTN, BFSP2, GHSR, UNC93B1, TNFSF10, SLC45A4,
RUBCN, SNX32, CLSTN2, OVOL1, ANO1, FAM86HP, TESMIN, PLD1, EIF5A2, PA2G4P4, LINC00886, GAL, LOC90246, MGLL, VEPH1, LEKR1, IL12A, DHX16, LOC100508227, MDGA1, ALDH3B1, MIR4788, RNF7, SLC66A1LP, LOC100507210,
BAG6, AP5B1, SERPINH1, APOM, GPANK1, C6orf47, SPATA16, MIR3664, TIPARP, MIR4646, LY6G5C, LY6G5B, CSNK2B, LY6G6F, ABHD16A, DGKG, C3orf70, SHANK2-AS3, DERL1, LY6G6C, LY6G6E, LY6G6D, MPIG6B, DDAH2, PCAT1,
IER3, USP35, MIR4662A, MIR4662B, GTF2H4, FNDC3B, LPP-AS2, SLC2A2, FLOT1, FBXO32, MIR3118-1, ANKRD20A12P, SFTA2, VARS2, NDUFS8, GRK7, MIR4691, TUBB, DZIP1L, A4GNT, PPP6R3, MECOM, B3GNT5, USP13, MCM2,
GDPD5, TPRA1, C6orf136, CLIC1, MAP3K11, EPHB1, KMT5B, ASAP1, DDR1, MUCL3, GP5, PDIA5, COPG1, H1-10-AS1, BCL6, FLJ42393, ARAP1-AS2, NTAQ1, KAT5, RNASEH2C, H1-10, MRPS22, FER1L6-AS1, PODXL2, TMEM212,
EHHADH-AS1, EHHADH, HMCES, NMNAT3, FER1L6, CHST2, ZNF572, PRRC2A, LOC100131635, SIAH2, DHCR7, ATAT1, TM4SF1, MFSD1, NADSYN1, HEG1, RAB6B, TCIRG1, SNORA38, PPT2, LOC100507547, PRRT1, KCNK7, EFCAB12, SNORA7B,
PPT2-EGFL8, AGPAT1, EGFL8, RPL32P3, ASAP1-IT2, ABTB1, LINC00964, MIR4640, RBP1, MIR4462, MSH5, RNF5, PCYT1A, TNK2, LINC01300, RTP2, PTX3, MSH5-SAPCD1, CLDN18, GANAB, IQCJ-SCHIP1, ARAP1, CHKA, PCNX3, IL20RB,
TRIM42, NCBP2, SCHIP1, RELA, LOC339902, LTBP3, ZNRD2, ZNRD2-DT, FAM89B, EHBP1L1, AGO2, H1-8, MCF2L2, LINC00885, MAGEF1, RHO, TNK2-AS1, KCNQ3, AIF1, WWTR1, KCTD21, MBD4, SACK1A, SACK1A-AS1, ASAP1-IT1,
SNHG33, PLCH1, NRROS, LOC100505710, LINC01210, SOX14, PAQR9, COPB2, NDUFB9, MAP6, ETV5, SRPRB, TF, ACTL6A, DYNLT2B, C3orf80, FAM86C2P, LOC100507389, IFT122, GUCY2EP, TPRG1, IQCJ, ARMC8, VPS8, MIR5092,
PPM1L, SLA, RBP2, HRG, FETUB, MIR4663, SIPA1, MIR4489, MIR4690, MRPS18B, MIR5194, KRTAP5-7, PPP1R2, KCTD21-AS1, LOC100507291, CCN4, UCP3, UCP2, ADCY8, FOLR1, RASA2, RELT, ANAPC15, FOLR3, NSMCE2,
KY, LOC100287329, PCOLCE2, MAP3K13, TMEM41A, NCR3, TNF, LST1, LTB, LTA, NRXN2, ATP13A3-DT, LOC100129104, ZNF34, RPL8, CLRN1-AS1, IFT80, SCYL1, TATDN1, C8orf76, GMPS, TMEM223, TMEM179B, AHSG, KCNK9,
LINC01014, NDUFB5, MRPL47, FBXO45, LOC100507537, FAM91A1, HTR3E, TG, TM4SF19-DYNLT2B, AGER, PBX2, GPSM3, SLC25A36, LOC100507033, LRTOMT, TRAPPC9, TM4SF19, WDR53, KLHL35, CLRN1, ZNF251, FLJ45825, LAMP3, MELTF-AS1, LY6H,
LOC253573, ANAPC13, LINC01565, C11ORF48, INTS5, CSKMT, UQCC3, SNORA57, HLA-A, SENP5, SLC33A1, WWTR1-AS1, TTC9C, ZBTB3, POLR2G, TAF6L, HNRNPUL2-BSCL2, HNRNPUL2, MISO1, MELTF, DNAJB11, RTP1, UBXN1, KCNMB2, LOC100289361,
IGF2BP2-AS1, FSTL1, LAMTOR1, BSCL2, GNG3, LRRN4CL, TPRG1-AS2, LIPH, SLC9A9, DBR1, ARL14, DNAJB13, OMP, MDFI, EEFSEC, GPR20, SENP2, MIR3165, GSDMC, CYRIB, NXF1, MIR198, ARRB1, TMEM63B, TFEB,
RNF13, SLC9A9-AS1, PAK2, LINC00578, STX5, NMD3, STARD10, RNU2-1, WDR74, RNU2-2, UBXN7, HHLA1, SMCO1, RNU6-46P, ANKUB1, MUC13, SQLE, KPNA4, SST, NMRAL2P, TRIM59, RNF139, TYW2, CDV3, CHRAC1,
PFN2, LOC646903, SSRP1, CNOT12, ZHX1-C8orf76, PPP1R10, TMEM183BP, LOC100132731, CFAP92, ACAD9, LOC653712, CRYGS, TBCCD1, NUMA1, IGF2BP2, SAPCD1, LOC286094, P2RX3, MASP1, SPTSSB, NDRG1, ZNF696, LOC100507316, TOP1MT, MIR3919,
GLI4, PTP4A3, ABCC5, U2SURP, HTR3C, SLC12A8, MIR548AQ, OC90, ZMAT3, KCNMB3, VWA7, TFRC, PNPLA1, OTOL1, B3GALNT1, ZFP41, NFKBIL1, ST3GAL1, GPIHBP1, RNF168, ZNF517, RASGRP2, COMMD2, BNIP5, MRPL14,
HTR3D, TMEM108, TM4SF18, ABCC5-AS1, KNG1, MROH5, CEP19, CAPN5, FAM157A, SCARNA7, MUC21, TP63, SLC22A12, RNU6-42P, FOXP4, PIGX, TRA2B, MIR4641, EFCC1, GP9, MYO7A, ARHGEF26, MIR5002, SHANK2-AS1, RAB43,
ST6GAL1, KRTAP5-11, SYT7, RFC4, KRTAP5-8, SNORA81, SNORA4, SNORA63, MIR1248, EIF4A2, SNORD2, ATAD2, MYLK, WASHC5, PHOX2A, INPPL1, PEX5L, YEATS2, CP, SMC4, IL1RAP, IL18BP, SDHAP1, ABCF1, GNB4,
MCCC1, KLHL24, RAB7A, MIR877, MIR4448, PRG3, ITGB5, MAP6D1, LOC100130027, NCK1, LINC03040, CEP70, MIR944, CHRM1, MIR326, COL6A4P2, ZFAT-AS1, RTP4, ZNF623, FYTTD1, MIR548D1, MIR548AA1, NDUFB4, C8orf33, ZHX1,
ISY1-RAB43, RPL39L, CEP63, VEGFA, MIR15B, MIR16-2, HPS3, LRRC32, SUCNR1, PARL, NRBP2, ZNF707, KRTAP5-10, FOLR2, LRCH3, ERICH6, MLF1, TFDP2, ATP6V1G2, ARHGEF26-AS1, DLG1-AS1, ZFAT, MME, KRTAP5-9, SLC22A6,
TOPBP1, LOC100129596, GK5, WNT11, GFM1, RYK, HSPA1L, VARS1, LSM2, PIK3CB, CLDN1, ROPN1B, P2RY1, MIR937, PUF60, ISY1, BAALC-AS2, RPS3, CUL7, MRPL2, TBC1D31, KLC4, ATP1B3, IQANK1, PIK3CA,
LINC00273, SNORD15A, MAPK15, CCDC166, LOC256374, HCG9, FAIM, PHF1, CUTA, PRG2, ATF6B, FKBPL, P3H2, LINC02878, SNORD15B, CCDC86, MS4A10, RPN1, MIR4664, LY6S-AS1, ZNF7, RPLP0P2, ARHGAP39, PTGDR2, SACK1H,
LXN, CNBP, ADIPOQ-AS1, POLA2, APLNR, DAXX, ZBTB22, PLS1, LRRC10B, MIR4488, ADIPOQ, MIR4797, ATP13A4, PEX5L-AS2, SCGB1A1, PGC, MB21D2, FLJ46066, MS4A15, TAPBP, RUVBL1, SEC61A1, HGD, FOXH1, SCRIB,
CD5, LINC00861, DRC9, HACD2, PTK2, ATR, AARS2, TRPC1, POPDC2, MACROD1, DRC5, ATP11B, MIR1302-7, MYLK-AS1, HSPA1A, KLHDC3, MEA1, RRP36, PLA1A, XRN1, FRMD8, C4A, KIFC2, CLDN16, LY6E-DT,
LY6E, HLTF, GYG1, HLTF-AS1, PGA3, PGA4, TMEM65, PPP2R5D, HSPA1B, DCUN1D1, PCCB, ADCK5, SLCO2B1, DXO, WHR1, PYGM, DLG1, FKBP2, KALRN, VPS37C, HPYR1, RCOR2, MIR151A, MIR3151, SERP1,
SLC3A2, ALG1L1P, NLGN1, FAM86JP, MSL2, SLC35G2, EIF2A, MED12L, SNHG1, SNORD30, SNORD31, SNORD22, SNORD25, SNORD27, SNORD26, SNORD29, SNORD28, ATP6V1G2-DDX39B, PPP2R3A, CYP11B2, WDR46, PFDN6, RGL2, LOC100131910, TRERF1,
TMEM207, CPB1, MFN1, ZNF639, SKIC2, MAF1, SNORD84, LINC01298, CDC42EP2, DPF2, PGA5, C8orf82, IGSF10, ZFTRAF1, GPAA1, CATSPERQ, RAB3IL1, FAM86C1P, WDR97, SLC39A4, SCRT1, SYNGAP1, BOP1, CD6
